# JJN-3

Organism: Homo sapiens
Source: Harmonizome dataset COSMIC Cell Line Gene CNV Profiles
Set type: cell line
Association: gene-cell line associations by copy number variation of gene across cell lines
Measurement: copy number variation by microarray

cell line derived from haematopoietic_and_lymphoid_tissue (Cancer Cell Line Encyclopedia)

High copy number (452):
NPBWR1, SDR16C5, CHCHD7, ATP6V1H, TGS1, PENK, ALKAL1, TMEM68, MIR206, XKR4, SBF1P1, MIR133B, RB1CC1, MOS, COL11A1, DNAJC5B, LINC00251, TCEA1, ARMC1, CRH, TRIM55, LYN, SNORD54, PDE7A, LYPLA1,
PLAG1, IL17A, RGS20, RPS20, BHLHE22, PKHD1, SOX17, LOC401463, RP1, CYP7B1, OPRK1, MCM3, MTFR1, MRPL15, IL17F, SNORD87, LINC00293, VXN, RAB2A, COPS5, PREX2, MYBL1, C8orf44-SGK3, C8orf44, ADHFE1,
PTTG3P, TCF24, VCPIP1, MCMDC2, CSPP1, MIR124-2, ARFGEF1, CA8, SGK3, SNHG6, PPP1R42, RRS1, LOC100505718, RAD54B, LOC100287846, GGH, LOC286189, GEM, PRKDC, MCM4, FSBP, CEBPD, NKAIN3, TTPA, HGF,
RIDA, POP1, SNORA72, CDH17, PDP1, NACA2, VIRMA, NIPAL2, PRDM14, C8orf34, LAPTM4B, RPL30, MIR378D2, KCNS2, TMEM67, RBM12B-AS1, CLVS1, LOC100130298, SLEAR, CIBAR1, LOC100288748, POLR2K, RNF19A, SPAG1, CIBAR1-DT,
SULF1, SLCO5A1, RBM12B, MTDH, UBE2W, SNX31, CACNA2D1, STK3, FZD6, TMEM70, ANKRD46, INTS8, MIR4470, ESRP1, MIR3151, LOC286190, BRIP1, LACTB2, RGS22, LINC02906, FBXO43, PABPC1, NCOA2, TSPYL5, LY96,
MIR4471, COX6C, TRIQK, ELOC, ASPH, XKR9, TRAM1, OSR2, YWHAZ, DPY19L4, BAALC, CPQ, ZNF706, SDC2, LOC392232, UQCRB, EYA1, TP53INP1, RDH10, MIR3150A, ATP6V1C1, SBSPON, TRPA1, MIR875, GDF6,
RIPK2, NDUFAF6, STAU2-AS1, SLC25A32, KLF10, CCNE2, PTDSS1, TERF1, MIR599, STAU2, CTHRC1, FLJ46284, PI15, MIR3150B, LOC100500773, CPNE3, PLEKHF2, MSC, RUNX1T1, RPL7, OSGIN2, REXO1L2P, MIR4661, KCNB2, UBR5,
HNF4G, DCAF13, SLC7A13, PEX2, FLJ39080, RRM2B, NACA4P, NCALD, LOC100130301, MIR2052, OTUD6B, ATP6V0D2, PSKH2, MIR5681B, MIR5680, MIR5681A, WWP1, CNGB3, ZFHX4, RMDN1, JPH1, CFAP418, ZFHX4-AS1, AZIN1, GDAP1,
VPS13B, ODF1, DCAF4L2, CALB1, DECR1, NBN, LINC00534, SLC26A7, PIP4P2, GRHL2, SLC10A5, CHMP4C, LOC101241902, DPYS, ZFAND1, ZC2HC1A, IL7, DCSTAMP, PKIA, LRP12, SNX16, IMPA1, CNBD1, STMN2, FABP12,
FABP4, FABP5, FABP9, MRPS28, PMP2, HEY1, RSPO2, MIR5708, RIMS2, ENY2, TPD52, ZBTB10, SYBU, PAG1, TRHR, NUDCD1, EIF3E, EMC2, ZNF704, EBAG9, PKHD1L1, TMEM74, KCNV1, ANGPT1, ZFPM2,
ABRA, OXR1, LOC286094, ST3GAL1, KHDRBS3, MIR3610, ZFAT-AS1, UTP23, RAD21-AS1, RAD21, ZFAT, EIF3H, AARD, LINC00536, MED30, HHLA1, SLC30A8, COLEC10, EFR3A, OC90, MAL2, TNFRSF11B, SAMD12-AS1, ENPP2, CCN3,
TAF2, DSCC1, MIR5194, EXT1, ASAP1-IT1, ASAP1, CYRIB, MARCHF11, ADCY8, SAMD12, SACK1A, DERL1, ZHX2, GSDMC, SACK1A-AS1, DEPTOR, MIR4663, C8orf76, KLHL38, FBXL7, RNF139, TYW2, ZHX1, NTAQ1, MTBP,
FBXO32, HAS2, ATAD2, SNTB1, HAS2-AS1, MTSS1, TATDN1, NDUFB9, ANXA13, TMEM65, COL14A1, FAM91A1, MRPL13, FER1L6-AS1, ZNF572, SNORA31, FER1L6, WASHC5, SQLE, LOC340107, NSMCE2, TRIB1, CCDC26, LINC00861, SNORA25,
LRATD2, C8orf48, DLC1, LONRF1, LOC340357, LINC00681, TRMT9B, LOC100507205, UNC5D, POU2AF1, PCMTD1, LOC100507651, MIR34B, BTG4, LOC286177, MIR34C, LINC00588, LAYN, LOC100132078, BPNT2, ST18, HOATZ, PXDNL, IDO1, IDO2,
LRRC4C, MIR4491, SIK2, CHRNA6, TCIM, PLEKHA2, CPA6, MIR4469, THAP1, RNF170, KCNU1, SDCBP, TOX, HTRA4, FAM110B, UBE2V2, NSMAF, TM2D2, CLXN, PCAT1, HOOK3, POTEA, ADAM2, HGSNAT, FNTA,
ADAM9, MATN2, CYP7A1, UBXN2B, SNTG1, CHD7, PPDPFL, RNF5P1, SNAI2, ADAM32, TACC1, MIR1206, LSM1, LINC03042, LOC100130964, LOC100132891, CA2, BAG4, STAR, E2F5, CA3, RBIS, LRRC69, ADAM18, CRISPLD1,
MIR1205, MIR1207, MIR1208, FGFR1, EIF4EBP1, ASH2L, NECAB1, MMP16, CA13, LRRCC1, TMEM64, CA1, PLPP5, LETM2, NSD3, PLPBP, ZNF703, ADGRA2, RAB11FIP1, ERLIN2, BRF2, LOC728024, ADRB3, DDHD2, SNORD77,
SNORA51, GOT1L1, RALYL, LINC02912, CCAT1, NDRG1, POU5F1B, SLA, CCN4, MIR2053, HPYR1, DNAAF11, CSMD3, PHF20L1, TMEM71, TRPS1, KCNQ3, TG, LSP1P3, PRDM9, CDH10, CDH9, GUSBP1, CDH18, SNORD112,
MIR1204, PVT1

Low copy number (5):
LINC00221, LINC00226, ADAM6, CES1P1, ALG1L2
